# mmu-miR-3077

Organism: Mus musculus
Source: Enrichr library TargetScan microRNA 2017
Set type: predicted targets of a microRNA
Resource: http://www.targetscan.org/

Genes (1699):
Cep68, Pcdh19, Bclaf1, Ptchd1, Dcaf12l1, Mtdh, Rab6b, Clcc1, Ppbp, Csf2rb, Akt3, Bcorl1, Prdm12, Grb2, Rbmxl2, Crls1, Brwd3, Smad6, Cdk2ap2, Pgm2l1, RNF103-CHMP3, Rab3gap1, Syndig1, Calcr, Gphr,
Prlr, Frs2, Rhag, SLC9C2, Ereg, Trip12, Kcnc1, Naa40, Ccdc83, Micos10, Cpne2, Atp6v1g1, KIAA1147, Lrrc59, Osgin1, Erc1, Zfyve1, Slc25a38, Ldb2, Fat3, Tmem170b, Tmem231, Rpain, Stc1, Egr2,
PQLC2L, Dcaf17, Mecp2, ZNF831, Itih6, Wscd1, G6pc2, Sec16a, Acadsb, Bsn, Notch2, Mtx3, Klhdc7b, Zmat2, Vwc2, C5ORF63, Fkbp3, Tmem164, Ngfr, Negr1, Tfcp2, Strip2, Nadk2, Plg, Aph1a,
Mfrp, Ext2, Socs4, Rdh16, C1ql4, Zdhhc21, Fbxo41, Clec7a, Slc6a6, Mapk4, Kif1b, Efemp1, Rnf169, Phf21a, Prrg2, Ndufaf4, C15ORF39, Mtpn, Abl2, Pheta1, Clec4d, Arhgef4, Mfap3l, Tomm5, Fosl2,
Rnf224, Igf2bp1, Zcchc14, Brinp2, C1qtnf7, Yipf6, Npy5r, Casp3, Kndc1, Rgs9bp, Mrps16, Shroom1, Dpp3, Sec22a, Sh3bgrl2, Cask, Paip2b, Rnd3, Ppp4r4, Rin2, Lrrtm2, Smad2, Fbxl20, Sntb1, Pigv,
Eif4a1, Zbtb5, Synpo2, Cnih3, Pgr, Ppp2r2c, Il36rn, Nfib, Bri3bp, Adat2, Panx3, Slc25a47, Slc5a3, Zfyve19, Bnc2, Gemin7, C14ORF2, Prkaa2, Myrip, Ankef1, Dcx, Tmem200b, Gpr55, Tafa2, Atg7,
Wsb2, Zfp322a, Trim2, Asb6, Tlr5, Inpp4a, Med23, Kcnn3, Flt3l, Ribc1, Cbr4, Ppargc1b, Baz2a, Hoxb4, Tenm1, Steap4, Ms4a3, Pgghg, Slc44a5, Larp4b, Chst3, Synj2bp, Sprtn, Rph3a, Acbd3,
Tdg, Igf1r, Lox, Kansl1l, Apln, Gabra1, Ssu2, Unc119b, Mical3, Slc35a5, Fut4, Ednrb, Bbc3, Abhd15, S1pr3, Mcc, Ndrg4, Triobp, Tstd2, Ercc2, Npas1, Tnfrsf12a, Rtp1, Zscan2, Wipi1,
Krtap3-3, Scn7a, Tmem179, Arg2, Snn, Hephl1, Nup58, Chchd2l2, Acyp2, Fgf12, Usp14, Arhgap35, Bcl2l2, Rybp, Bmp8a, Ikzf3, Kpna6, Glcci1, Nmnat2, CT62, Hnf4a, Zbtb44, Zcchc24, Cyp11a1, Rbmx,
C8ORF34, Kcnh4, Chmp3, Ubr1, Ube2z, Tusc3, Ergic1, Gk5, Cxcl9, Ceacam19, Rsad1, Ttpal, Tubb1, Ppp1r16b, Timm9, Hsd17b11, Tln2, Ltn1, Sntb2, Sirt1, Vps53, Sh3rf3, Mbtps1, Lars2, Ncs1,
Mtus2, Ryr2, Gm39501, Adamtsl1, Foxred2, Glp1r, Acvr1, Cldn19, Nkd1, Slc67a2, Proser2, Lhfpl6, Chordc1, C3ORF67, Lancl1, Polm, Tnrc6b, Ggt7, Csrnp3, Prrt4, Adprh, Cplx1, FRMD1, Hunk, Drosha,
Tmem127, Acap3, Atp2b2, Abat, Limch1, Sox1, Foxp1, Pik3c2b, Pycr2, Hif1an, Nampt, Masp1, Grik3, Casz1, Jmjd6, Ltk, Pnoc, Sh3pxd2a, Fjx1, Phox2b, Prelp, Sp1, Usp8, Mettl16, Tmed7,
Slc39a9, Tmem237, Tex9, DAZ2, Lman1, Smpdl3b, Rasl10b, Lrch2, Adam22, Ccdc88c, Uggt1, Zfp12, Iffo2, Adamts14, Habp4, DCANP1, Pitpnb, G3bp2, Mdfic, Cacna1e, Kras, Zscan25, Zkscan1, Dgki, L3mbtl1,
Sorcs3, CYP2C18, Slc36a4, Tbc1d30, Cmklr1, Slc27a4, Mnt, Hnrnpu, Strbp, Pax7, Srrm4, Ubxn10, Ube2k, Sptlc1, Smad3, Slc16a14, Ctns, Rab39b, Irag1, Ccdc141, Cebpa, Slc6a17, Pef1, Arhgap5, Klhl42,
Grem2, Zfp672, Ermp1, Litaf, Trim21, Tacc1, Mmp13, Eif3l, Dach1, Arl8b, Cd4, Wipf1, Emilin3, CXORF36, Gpd1l, C17ORF107, St13, Pink1, Selenoi, C1ql3, Mlec, Rap2b, Eml6, Fem1c, Lif,
Spon1, Homer1, Wnt10b, Cenpp, Sub1, Dhcr24, LINC01465, Zfp770, Mark3, Fastkd2, Rrm2b, Scn9a, Nup98, Ccn2, P2rx1, Mtf2, Cggbp1, Pcdhb5, Pak2, Ccpg1, Ldlrad2, Sorbs1, Slc7a6, Nudt21, Prkch,
Cmtr1, Kif24, Mab21l3, Ppp3r2, Crebrf, Vps37a, Katnal1, Ldlrad4, Nudt19, Lgi2, Asxl3, Elavl1, Atrnl1, Rnf26, Zzef1, Anapc16, Gpam, Stk38, Siah3, Sdhc, Aldh4a1, Stac2, Spata18, Osbpl8, St8sia3,
Jade1, Zfp598, ATP5J2-PTCD1, Mtf1, Hdac4, C1ORF21, Mier3, ZNF688, Trappc11, Skap2, Hcar1, Atrx, Cux2, SIAH1, Btg1, Rhbdl3, Grin2b, C9ORF16, Mocs1, Fbxo27, Htr5a, Wdr19, Rufy1, Swap70, Cyth1,
Chuk, Cacna1i, Capn13, Dicer1, Bahcc1, Creb3l2, Slc24a4, Yod1, Naa50, Rcor1, Mtmr7, Mtm1, Ifrd1, Pkm, Brd4, Dtwd2, Ocln, Lyzl6, Dyrk2, Rcan1, Snx9, Bckdhb, Strn4, Zfp711, Gpt2,
Chrnb4, Serinc5, Sir2l1, Klhdc10, Sdc1, Gadd45b, Zfp609, Ak2, Nav1, Ncapg, Tspan11, Lnx2, Gdap1, Ikzf4, Ptgr3, Adgrf1, Trps1, Fkbp10, Prr9, Scai, Cfap77, Sytl4, Rae1, Sdha, Igsf3,
Rprm, Kyat3, Arhgap27, Tll2, Cd300a, Samd5, Trdmt1, Igf2, Dgat2l6, Tal1, Atxn7, Smc6, Mgat3, Lcor, Adamts5, Adamts1, Fgl2, C5ORF64, ZNF862, Fam13c, Pcp4l1, Frat1, Pde5a, Agps, Rrp15, Ucn2,
Pik3r1, Cd93, Syt4, Lpp, Uchl5, Cd40lg, Dele1, Shc3, Prkag3, Supt5, Sptssb, Nploc4, CKMT1A, Klhl15, Map4k4, Haus6, Dld, Igf2bp3, Cyp26b1, Ccdc85c, Trem2, Brca1, Vav3, Sgms2, Aak1,
Dgkb, Atg4b, Polr2f, Ppm1f, Zbtb42, Palm, Wdr26, GPR89B, Sgca, Ferry3, Slc6a4, Ddx3y, Uba6, Abca8b, Scn1a, Slc16a2, Lrch3, Gpr173, Fam216b, Clic6, Hnrnpa2b1, Kcnk5, Ubiad1, Chrna3, Tbkbp1,
C15ORF62, C17ORF75, Nos1ap, Smim12, Mbnl2, Plekha2, Aldh1l2, Arl4c, Slc38a3, Sec14l5, C1ORF198, Ptpn9, Rfc1, Zdhhc3, Kctd3, Lpin1, Nsrp1, Tmie, Smg9, Kctd12, Rnf170, Sparcl1, Tspan5, Sptbn4, Cdon,
Tmod2, Rspo2, Ppargc1a, Trim15, Scn4a, Lmod1, Lingo1, Chmp7, Dusp8, HLA-DQA1, Hpca, Angpt2, Mbd4, Cdc7, Tex22, Rasa3, Tmem150c, Pgap1, Zfp30, Atg16l1, Desi2, Zfand3, Dstyk, Tenm4, Cntn2,
Nr2e3, Mr1, Arhgap28, C21ORF91, Hivep3, SCD5, Ambra1, Trim36, Dnajc6, Pitpnm3, Stk32c, Tlcd3b, Rflnb, Kdm5a, Tpmt, Slc46a1, Nhlrc1, Ppp1r13b, Fchsd1, Amer1, Mynn, Klf3, Nudt12, Ube2l3, Rrn3,
Zswim1, Tmem88, Zranb1, Pear1, Kcna6, Lyn, Cdc14a, Ap3d1, Pip4p2, Bfar, ZNF839, Ccdc3, Trp53i11, Kcna7, Gpr158, Esrrb, Ccdc40, Ubxn2b, Mtmr3, Slc37a2, Mrps10, Zfp641, Oprl1, TRL-AAG2-3, Acvrl1,
Lrfn2, Aldh1a2, Myoz2, Dnaaf10, Sgcd, Pgm5, Cox15, Dnajc27, Bach2, Hoxc6, Copz1, Grk3, Tafa1, Trem1, Glce, Npl, Arhgef3, Pdcd1lg2, Yju2b, Cd274, Atp1a2, Pdk3, Tbc1d5, Fmnl2, Pip4k2b,
N4bp2, Disc1, Hsf5, Zxdc, Zdhhc20, Slc34a2, Pogz, Lig1, Igsf5, Clk4, Gfra1, Tshz1, Ciita, Dynlt5, Crebbp, Tlr2, Wdr77, Dgke, Zbtb21, C11ORF45, Naa15, Emp1, Prok2, Ucp3, Alpi,
Lypd1, Cdk17, Prdm10, Tbx2, Rasl12, Lpo, Phactr2, C4ORF3, Spn, Fam168a, Cyb5d1, Rad23b, Slc14a1, Tagln2, Wdr37, Riox2, Trib2, Ids, Iqgap2, Lrat, Slc35f1, Cd300lf, Mylip, Snrnp48, Ism1,
Rfx1, Polr3h, Cnot7, Lrrfip1, Nf2, Wasl, Atg13, Nt5m, Dab2, C22ORF46, Kpna1, Lasp1, Clybl, Ap1g1, Dmxl1, Gli3, Psd4, Surf4, Adamts2, Mb21d2, Lsm12, Extl3, Sh2d1b1, Dram1, Mmp15,
C6, Wipi2, Fam169a, Arrdc4, Vwa3a, Gcnt1, Epha10, Kank1, Slc10a2, Tub, Arpc4, Pdxk, Clasp2, Rbm41, Arhgap23, Aqp8, Il13ra2, Ankrd13a, Fgg, C8ORF44, Pebp1, Rps6kb1, Gpr63, Dazl, Tecpr1,
Atp6v1g2, Slc2a2, Cbx1, Arnt2, Rmnd5a, Uqcc1, Chat, Dpy19l4, Pimreg, Polr3b, Camta1, Ddx6, B3gnt2, Plxdc1, Evi5, DCAF16, Armcx3, Ankrd33b, Gsdme, Akap5, Crtap, Ppfia2, Arhgap10, ZNF793, Dcaf10,
Ankrd11, Erich3, Ppp1r14d, Cd40, Slc26a11, Wars1, ZNF133, Yipf5, Fbxw7, Zbtb41, Mob1b, Gabrb2, Copg1, Ikzf2, Sdad1, Pou6f1, Rictor, Tbc1d22b, Tmprss4, Pde3b, Peg10, Ormdl1, Tnip3, Vangl1, Dcp1a,
TDRD10, Vps36, Zscan29, Kprp, Nubpl, Fxyd5, Sla, Septin6, Sobp, C20ORF196, Ift57, Eri1, Arid4a, Mucl3, Pkd2, Cd80, Pard3, Timp2, Ppp1r3b, Smtnl2, Amer2, Fbxo16, Fasl, Acot8, Smc1a,
Arhgap1, P4ha3, Crp, Gcnt4, Gdf11, Adra2b, Pcdh1, Clec12b, Telo2, Krt75, Pi4k2b, Pacsin1, St8sia1, Cyb5rl, Golga3, Gan, Nckap5, Aig1, Eya3, Map3k21, Sema3d, Pcdh10, Cdk19, Ccng1, Nell2,
Zfp329, Ifit2, Sestd1, Tnfsf4, Ttc17, Fam221b, Lrrc57, Ago3, Edar, Asxl2, Rcan2, Cyth3, Ncbp1, Gtf3c2, Aars1, Rps6ka2, Cdc25a, Celsr1, Ripk4, Tlk2, Mrpl17, B3gat1, Pfkp, Ints6l, Ranbp6,
Tut4, Bmp8b, Ca8, Iyd, Tcta, Gria1, Spint3, Dnajc12, Astn1, Nr2e1, CXORF38, Whr1, Ncmap, Zzz3, Dnajc5, Ints1, Pex19, Exog, Sidt1, Ppp4r1, Ccdc14, Gtf2h5, Ipcef1, Cyp4b1, Psmd9,
Zranb2, Nedd4, MFSD4B, Lztr1, Kmt5b, Cldn1, Dnali1, Ptpmt1, LINC00598, Zbtb7c, Spata13, Pdgfc, Marveld1, Rnd2, Mpp7, Gjb1, Ugdh, Fnbp4, Efcc1, Xpo6, Lmx1b, Rragd, Zdhhc8, Atp2c1, Adcy7,
Zfp365, Mapk10, Rft1, Appbp2, Chmp6, Cbl, C15ORF52, Nmt2, Lratd1, Ret, Flvcr2, Med12l, Glb1l2, Ddhd1, Dctn5, Ints6, Ankrd17, Supt7l, Psmg4, Pank1, Arid3b, Ccdc93, Col4a6, Ei24, Miga1,
Flt1, Sarm1, Cnpy1, Map3k3, Rnf43, Plcxd3, Mphosph6, Pakap, Sapcd1, Sv2b, Tmed1, Glud1, Mgat4a, Fam151a, Npr3, Tmx4, Gjb6, Sox13, C11ORF87, Zfp592, Stard13, Adamts4, Terf2, Ildr2, Spred1,
C15ORF54, Togaram2, Neurl1b, Vipas39, Elavl3, Ppm1b, Sgcb, Armc8, Stxbp5, Tlcd5, Ecscr, Plcb4, Dexi, Phlpp1, Grsf1, Tmem220, Tnni1, Xylt1, Mpp3, Slc35d1, Spart, Cbx2, Bach1, Zcchc8, Pappa,
Nebl, Nup62cl, Specc1, Gna12, CYP21A2, Mpped2, Dcun1d5, Gabbr2, Vps13c, Rbm3, Tsfm, Mctp2, Zswim4, Lhx6, Grtp1, Fut2, Tomm20, Slc43a2, Fbxo33, Ppp2r5e, Wdr36, Entpd1, Gfpt1, DAZ1, Fgf1,
Synm, Tbl1x, Samd8, Eda2r, P2ry2, Tspoap1, Kctd11, Krt40, Kcna1, Gpr26, Zfp697, Haus5, Spdya, Crb1, Tsc1, Fbxl2, Tmem109, Prph, Neto1, Iffo1, Dag1, Ctso, Irs1, Kirrel2, C1qtnf3,
Rimklb, Dcaf7, Gsg1l, Enpp6, Zfp451, Gfi1b, Eomes, Ctdspl2, Slamf8, Htra2, Prc1, Arhgef17, Tpp2, Polr1a, Mef2c, Clpb, Nek6, Thsd7b, Tnpo2, Fam185a, Dlg2, Ptger3, Txlnb, Hspg2, Stk4,
Rgs3, Pbxip1, Nipal3, Arl4a, Fam3a, Cyria, Hs6st3, Acd, Prrc2b, Frmpd4, Vgll4, Angel2, Mypn, Pmp2, Zfp219, Grip2, Zcchc2, Ppp3ca, Slc13a5, Cxcl12, Secisbp2l, Prmt9, Dnajb2, Tbc1d12, Abhd5,
Mfap3, Lrp4, Chodl, Il10ra, Ube2d4, Ttc28, Hoxa13, Btg2, Grin2a, Slc39a14, Ppp2r3a, Washc4, Nek11, Xpr1, Recql5, Zfp367, Recql, Pcyox1, Itga10, Rap1gap2, Mier2, Kcnk10, Rpl22, Gucd1, Kdr,
Atxn1, ZNF780B, Ccdc184, Mme, Slc25a22, Alx4, Nlgn2, Carnmt1, Sftpb, Pa2g4, Mob2, Dapk2, Dnajc25, Srprb, Muc15, Itch, Utp25, Mafb, Scrt1, Taf4b, Actn2, Map3k2, Plp1, Rgs5, Mapk11,
Patl1, Golgb1, Ubxn7, Kcnq5, Fzd5, Atf7, Clock, Lgr4, Myl10, Cnot6, Opn5, Cdc42ep2, Pgp, Pde1c, Klhl23, Tpk1, Cplx4, Mall, C19ORF44, Rergl, Flt4, Bdp1, Lin28a, Brwd1, Nkpd1,
Fbxl19, Stk17b, Zfp518b, Sema6a, Fat1, Nadk, Cdhr1, Dok5, Gabrp, Mycbp2, Slitrk4, Cbx5, Spns2, Ppfia1, Engase, Elfn2, Crh, Kank4, Ptprt, Zfp3, Tns4, Dok6, Eif3a, Sh3tc2, Pip4k2c,
Lpl, Pnkd, Bltp3a, Ctxn2, Zbtb40, Mxra7, Wdfy1, Fam110b, Semg1, Tfcp2l1, Bbs4, Ppfia3, Hspa12a, Ubqln3, Bet1l, Rps6ka6, Pdzd11, Leprot, Bmp3, Mknk1, B3gnt7, Mxi1, Cbx6, Slc25a26, Or9q1,
Ldb3, Gatad2a, Afdn, Cds2, Epgn, TVP23C-CDRT4, Ide, Prrt1, TPD52L3, Stx16, Dnal4, Arhgef26, Sptbn1, Serpinb8, Rbm18, Limd2, Cpd, Col9a1, Amigo3, Slc22a15, Phlpp2, Cldn16, Surf6, Tmem236, St6galnac6,
Rab22a, Afap1, Tldc2, Ophn1, Zc3h3, Trim39, Uso1, Arfgef2, Chrng, Slco2b1, Pfkfb3, Elmo2, Neurod4, Csmd3, Cmtm4, Cryz, Usp3, Fbxl8, B3galnt1, Scamp4, Dvl3, Npnt, Gab2, Usp9x, Slit1,
Tbc1d4, Camkk1, Atf6b, Zfhx4, Tmem268, Myo1d, Slc9a2, Mkrn2, Zbtb10, Adcy2, Sox5, Otx2, Fbxo21, Asxl1, Slc35h1, Tmem163, Ddx1, Abcc5, Cfap69, Fam199x, Dtx1, Oga, Smad9, Shisa9, Mafk,
Tnfsf15, Fstl1, Heg1, Rbms1, Plpp5, Tppp3, Rbfox3, ZNF398, Ssr1, Prdm4, Fam13a, Fance, Nlgn1, Htr1f, Otud6b, Necab1, Kdm4c, Entpd2, C5ORF51, Abca3, Syf2, Prpsap1, Tmtc1, Slc17a9, Mkln1,
Nipal4, Lzts3, Gys2, C1ORF50, Slc25a48, Kmt5c, Ptprq, Zmynd10, Srgap2, Smarca4, Spon2, Bmpr1b, Aacs, Elmo1, Tulp1, Slc9a8, Elovl6, Rassf2, Plxna3, Lgals8, Timm8a1, Cers6, Arnt, Osbpl11, Fgf9,
Ints13, Cyp2u1, C5ORF56, C17ORF78, Bend4, Capzb, Dffa, Dnai4, Idua, Spry4, Thsd4, Pex26, Zfp706, Usb1, Cttnbp2nl, TMEM155, Glrx5, C7ORF69, Stx1a, Ubash3b, Tollip, Cep135, Necap1, Gata2, Bbs1,
Dipk1a, C1ORF116, Styx, Zic1, Suco, Wnk4, Sec63, Cdc42se1, Ola1, CTSV, Lsamp, Zfp704, DAZ4, Oser1, Anxa9, C1ORF115, Spryd7, Ctdsp2, Hmga2, Nsmf, Sox30, Npat, Triqk, Pdpk1, Prtn3,
Gpx8, Cnga1, Marf1, Camk2a, Zfp618, Arrdc3, Fam20a, Cd84, Coq5, Adamts9, Clca2, Rps6kc1, Slc29a4, Atp2b4, Dusp4, Trim67, Cyb561d1, Sfxn1, Pou2af3, Phf20l1, Nexmif, Myo6, Prickle2, Syn2, Plcg1,
Ylpm1, CKMT1B, Susd5, Ampd3, P4hb, Supt16, Ctrl, Dido1, Kif13a, Xrcc5, Ogdh, Steap2, Chrm5, Rfx4, Arhgef12, Hsdl1, Man1b1, Bmpr2, Has1, Nkx2-3, Pcyox1l, Stk39, Plag1, Npffr2, Ndor1,
Psd3, Vash1, Eps8, Cds1, Stra6, Vps13a, Zic4, Ddit4, Pde11a, Tnrc18, Hsd17b4, Taok1, Mrpl22, Gfi1, Ccnj, Sorbs2, Cybb, Utrn, Vegfa, Lyrm9, Taf1, Fos, Kbtbd11, Mylk4, Nars1,
DAZ3, Numbl, Syngr1, Galnt10, Klf9, Cfap44, Glyatl3, Zfp652, ZNF3, Nxph3, Alppl2, Wac, Atg4c, Plekha1, Aif1l, Dut, Kdm4a, Jmjd8, Mapkap1, Unc5d, Vwa5a, Erg28, B3galnt2, Slc4a3, Clmn,
Slc12a2, Cacfd1, Pcbp2, Zc3h7b, Slc25a36, Tent5c, Me1, Kazn, Trpv4, Rapgef5, Atxn10, Rnaseh1, Rtkn2, Cdkn1b, Ap2b1, Cdkl4, Kremen1, Lyrm4, Shroom2, Rab11fip3, Chm, Terf2ip, ZNF334, C10ORF105, Pard3b,
Slc35b4, Spats2l, Dtx4, Senp6, Pcnx3, Adgrl1, Rab15, Adgrg7, Fhip2a, Dse, Qki, Tmcc1, Fxn, Hcn1, Hes2, Slc1a1, Drp2, Xrn1, Phf24, Plekhg7-ps1, Zfp445, Opcml, Bcl11a, Tyro3, KIAA0368,
Myo1e, Ivd, Slco4c1, Creb5, Herpud2, Zdhhc15, Pacs2, Tent4a, Ndrg1, Pin4, Nek1, Ptprc, Ptcd1, Cybrd1, Mlxip, Dnajc14, Cgnl1, Scamp1, Desi1, Irf1, Tmem242, Gdpd1, Zbtb4, Emid1, Rab5b,
Med14, Npy1r, Rassf10, Tgm2, Cpne8, Tmem50b, Rab3b, Tpd52, Bivm, Dcp2, Col11a2, N4bp2l1, Ttc4, Sesn2, Galntl6, Tbx4, Myrf, Clip2, Opalin, Plekhg2, Sox6, Prkaa1, Cdipt, Ifnlr1, Gypc,
Ubox5, Rtf1, Cdc42ep3, Msl1, Rab11fip2, Tapt1, Slc27a3, Soat2, Ube2f, Tead1, Nr1h3, Elac2, Dpp10, Xrra1, Dip2c, Art4, Cdc27, Tspan18, Gna13, Ago1, Ndnf, Nbl1, Ldlrad3, Eln, Eea1,
Ank, Tspyl1, Reps2, Gid4, Rxra, Sh2d5, Ankrd34c, Cdrt4, Fzd3, Grb10, C5ORF24, Ms4a1, SAGE1, Ypel2, Arhgap26, Raph1, Naaladl2, Cntd1, Zfp90, Nicn1, Ncald, Trim26, Slc4a10
